# Purine ribonucleoside monophosphate biosynthesis

Organism: Homo sapiens
Source: miEAA, miRPathDB Reactome mature

microRNAs (1):
- hsa-miR-10b-5p
